NKX3-1 (Homo sapiens): relations recorded in curated interaction databases

NKX3-1 interacts with AEN (BioGRID) [PMID 18816836]; AR (BioGRID) [PMID 34585037, 34743733, 35785414]; ATM (BioGRID) [PMID 23890999, 30089259]; CCT7 (BioGRID) [PMID 18816836]; CD200R1L (IntAct/BioGRID) [PMID 32296183]; CENPX (BioGRID) [PMID 18816836]; CHPF (BioGRID) [PMID 18816836]; CKAP4 (BioGRID) [PMID 18816836]; EHMT1 (IntAct/DIP) [PMID 27339988]; EHMT2 (IntAct/DIP) [PMID 27339988]; ELAVL1 (IntAct/DIP) [PMID 27339988]; FAM136A (IntAct/BioGRID) [PMID 28514442, 33961781]; FEM1B (BioGRID) [PMID 18816836]; HDAC1 (BioGRID) [PMID 16697957]; HIPK2 (HPRD) [PMID 10559189]; HIRA (BioGRID) [PMID 33961781]; HMG20B (BioGRID) [PMID 18816836]; HNRNPA0 (BioGRID) [PMID 18816836]; HSP90B1 (BioGRID) [PMID 18816836]; KAT2B (BioGRID) [PMID 17602165]; LMCD1 (BioGRID) [PMID 18816836]; MAN2B1 (BioGRID) [PMID 18816836]; MNAT1 (BioGRID) [PMID 18816836]; MRE11 (BioGRID) [PMID 30089259]; MT-ND4 (BioGRID) [PMID 18816836].
NKX3-1 interacts with NR3C1 (IntAct/DIP) [PMID 27339988]; PEBP1 (BioGRID) [PMID 18816836]; POLR2B (IntAct/DIP) [PMID 27339988]; PTMS (BioGRID) [PMID 18816836]; RABL6 (BioGRID) [PMID 18816836]; RARG (BioGRID) [PMID 18816836]; RHOXF2 (IntAct/BioGRID) [PMID 32296183]; RNF2 (IntAct/DIP) [PMID 27339988]; RNF4 (IntAct/BioGRID) [PMID 32296183]; RPL37A (BioGRID) [PMID 18816836]; RPSA (BioGRID) [PMID 18816836]; SENP5 (IntAct/DIP) [PMID 27339988]; SLC22A18 (IntAct/BioGRID) [PMID 32296183]; SP1 (BioGRID) [PMID 16201967]; SP2 (BioGRID) [PMID 16201967]; SP3 (BioGRID) [PMID 16201967]; SP4 (BioGRID) [PMID 16201967]; SP5 (BioGRID) [PMID 16201967]; SPDEF (BioGRID/HPRD) [PMID 11809674, 18816836]; SRF (BioGRID/HPRD) [PMID 10993896]; STMN3 (BioGRID) [PMID 18816836]; TEX264 (BioGRID) [PMID 18816836]; TOP1 (IntAct/DIP/BioGRID) [PMID 17234752, 23557481, 27339988]; TOPORS (BioGRID) [PMID 18077445]; TPT1 (BioGRID) [PMID 18816836].
NKX3-1 interacts with WDR77 (BioGRID) [PMID 12972618]; ZNF417 (IntAct/BioGRID) [PMID 32296183]; ZNF655 (IntAct/DIP) [PMID 27339988].
NKX3-1 is in a complex with HDAC1 (CORUM) [PMID 10559189]; HIPK2 (CORUM) [PMID 10559189]; RBBP4 (CORUM) [PMID 10559189]; SIN3A (CORUM) [PMID 10559189]; TLE1 (CORUM) [PMID 10559189].